Bifid femur
Homo sapiens, Human Phenotype Ontology gene annotations

A bifid or bifurcated appearance of the femur as seen on x-rays, possible appearing as a more or less severe bowing of the upper leg. Might be associated with hip dysplasia on the affected side.

Identifier: HP:0010443
Synonyms: Notched thighbone; Split thighbone
Parent terms: is a Abnormal femur morphology

Genes with this phenotype in their diseases (4):
- RNU4ATAC (RNA, U4atac small nuclear): Microcephalic osteodysplastic primordial dwarfism types I and III (ORPHA:2636, very frequent)
- CHD7 (chromodomain helicase DNA binding protein 7): CHARGE syndrome (OMIM:214800, 1/3); CHARGE syndrome (ORPHA:138, occasional)
- BHLHA9 (basic helix-loop-helix family member a9): Gollop-Wolfgang complex (ORPHA:1986, very frequent)
- SEMA3E (semaphorin 3E): CHARGE syndrome (ORPHA:138, occasional)
